Kinase: CDK7 (cyclin dependent kinase 7)
Species: Homo sapiens
Database: KEA3, PhosphoNetworks.rawKSI library
Content: substrates found on protein microarrays (PhosphoNetworks)

Substrates (103):
- ABI2 (abl interactor 2)
- ADIPOR2 (adiponectin receptor 2)
- AKAP1 (A-kinase anchoring protein 1)
- ARHGAP20 (Rho GTPase activating protein 20)
- CAMK2A (calcium/calmodulin dependent protein kinase II alpha)
- CAMKK1 (calcium/calmodulin dependent protein kinase kinase 1)
- CBL (Cbl proto-oncogene)
- CBX1 (chromobox 1)
- CCDC97 (coiled-coil domain containing 97)
- CD99L2 (CD99 molecule like 2)
- CEP43 (centrosomal protein 43)
- CHGB (chromogranin B)
- CNOT6 (CCR4-NOT transcription complex subunit 6)
- CRY1 (cryptochrome circadian regulator 1)
- CSRP3 (cysteine and glycine rich protein 3)
- CTTN (cortactin)
- DDX39A (DExD-box helicase 39A)
- DHX29 (DExH-box helicase 29)
- DSE (dermatan sulfate epimerase)
- EIF4A2 (eukaryotic translation initiation factor 4A2)
- EIF4B (eukaryotic translation initiation factor 4B)
- ETS2 (ETS proto-oncogene 2, transcription factor)
- ETV7 (ETS variant transcription factor 7)
- EXOSC7 (exosome component 7)
- EZH1 (enhancer of zeste 1 polycomb repressive complex 2 subunit)
- FBP1 (fructose-bisphosphatase 1)
- FGR (FGR proto-oncogene, Src family tyrosine kinase)
- FOXN3 (forkhead box N3)
- GPBP1L1 (GC-rich promoter binding protein 1 like 1)
- HDAC8 (histone deacetylase 8)
- HES1 (hes family bHLH transcription factor 1)
- HIRIP3 (HIRA interacting protein 3)
- HLCS (holocarboxylase synthetase)
- HMGN3 (high mobility group nucleosomal binding domain 3)
- HSFY1 (heat shock transcription factor Y-linked 1)
- HSPA2 (heat shock protein family A (Hsp70) member 2)
- KCNIP1 (potassium voltage-gated channel interacting protein 1)
- KHDC4 (KH domain containing 4, pre-mRNA splicing factor)
- KLHL25 (kelch like family member 25)
- LIG1 (DNA ligase 1)
- LZTFL1 (leucine zipper transcription factor like 1)
- MAGEA12 (MAGE family member A12)
- MAGEA6 (MAGE family member A6)
- MAGEA9 (MAGE family member A9)
- MAGEB6 (MAGE family member B6)
- MAP4K5 (mitogen-activated protein kinase kinase kinase kinase 5)
- MAPK12 (mitogen-activated protein kinase 12)
- MATR3 (matrin 3)
- MBNL3 (muscleblind like splicing regulator 3)
- MDFI (MyoD family inhibitor)
- MDM4 (MDM4 regulator of p53)
- MLX (MAX dimerization protein MLX)
- MRPL10 (mitochondrial ribosomal protein L10)
- MXD1 (MAX dimerization protein 1)
- MYRF (myelin regulatory factor)
- NABP1 (nucleic acid binding protein 1)
- NACC2 (NACC family member 2)
- NAP1L5 (nucleosome assembly protein 1 like 5)
- NCBP2 (nuclear cap binding protein subunit 2)
- NEUROD1 (neuronal differentiation 1)
- NFATC4 (nuclear factor of activated T cells 4)
- NOC2L (NOC2 like nucleolar associated transcriptional repressor)
- NOL7 (nucleolar protein 7)
- NUP133 (nucleoporin 133)
- OLIG3 (oligodendrocyte transcription factor 3)
- ORC4 (origin recognition complex subunit 4)
- OTUD7B (OTU deubiquitinase 7B)
- PAGE4 (PAGE family member 4)
- PER1 (period circadian regulator 1)
- PINX1 (PIN2 (TERF1) interacting telomerase inhibitor 1)
- PMS2P3 (PMS1 homolog 2, mismatch repair system component pseudogene 3)
- POLR1D (RNA polymerase I and III subunit D)
- PPP1R13L (protein phosphatase 1 regulatory subunit 13 like)
- PPP2R1B (protein phosphatase 2 scaffold subunit Abeta)
- PRDX1 (peroxiredoxin 1)
- PRKD2 (protein kinase D2)
- PSPC1 (paraspeckle component 1)
- RAG2 (recombination activating 2)
- RBM17 (RNA binding motif protein 17)
- RCHY1 (ring finger and CHY zinc finger domain containing 1)
- RNASEH2C (ribonuclease H2 subunit C)
- RPA2 (replication protein A2)
- RSBN1 (round spermatid basic protein 1)
- SET (SET nuclear proto-oncogene)
- SMAD4 (SMAD family member 4)
- SMARCC2 (SWI/SNF related BAF chromatin remodeling complex subunit C2)
- SOX10 (SRY-box transcription factor 10)
- SOX9 (SRY-box transcription factor 9)
- SSBP3 (single stranded DNA binding protein 3)
- TBC1D10B (TBC1 domain family member 10B)
- TERF2IP (TERF2 interacting protein)
- THOC1 (THO complex subunit 1)
- TIMM23 (translocase of inner mitochondrial membrane 23)
- VAMP3 (vesicle associated membrane protein 3)
- VHL (von Hippel-Lindau tumor suppressor)
- WDR45B (WD repeat domain 45B)
- XRCC1 (X-ray repair cross complementing 1)
- ZC3H7A (zinc finger CCCH-type containing 7A)
- ZCCHC8 (zinc finger CCHC-type containing 8)
- ZCCHC9 (zinc finger CCHC-type containing 9)
- ZHX1 (zinc fingers and homeoboxes 1)
- ZSCAN20 (zinc finger and SCAN domain containing 20)
- ZYX (zyxin)
